intestinal stem cell homeostasis
Rattus norvegicus, Gene Ontology annotations

Any biological process involved in the maintenance of the steady-state number of intestinal stem cells within a population of cells.

Identifier: GO:0036335
Parent terms: is a homeostasis of number of cells
Aspect: biological process
Evidence codes: ISO sequence orthology; ISS sequence or structural similarity

Genes annotated directly (3):
- Lgr4 (leucine-rich repeat-containing G protein-coupled receptor 4): acts upstream of or within, ISO
- Lpcat3 (lysophosphatidylcholine acyltransferase 3): involved in, ISS; ISO
- Pla2g2a (phospholipase A2 group IIA): involved in, ISS

Genes annotated directly: involved in, ISO (4):
Znhit1, Pla2g10, Nod2, Tmem63b
